Organism: Homo sapiens
Source: Enrichr library ENCODE Histone Modifications 2015
Set type: genes marked by a histone modification in a cell type, from ChIP-seq
Resource: http://genome.ucsc.edu/ENCODE/downloads.html

Genes (2900):
A1BG, AADAT, AAK1, AARD, ABCA15P, ABCA3, ABCB4, ABCB8, ABCC3, ABCD1, ABCD2, ABCE1, ABCG2, ABCG4, ABHD1, ABHD14A, ABHD14A-ACY1, ABHD17A, ABHD6, ABI3BP, ACAD11, ACADL, ACBD3, ACIN1, ACOX1,
ACP7, ACSL3, ACTC1, ACTL10, ACVR2B, ACVRL1, ADAM11, ADAM19, ADAM22, ADAM23, ADAMTS14, ADAMTS15, ADAMTS17, ADAMTS19, ADAMTS2, ADAMTS5, ADAMTS7, ADAMTS8, ADAT3, ADCK1, ADCY9, ADGRA3, ADGRB2, ADGRF3, ADIPOR1,
ADM2, ADO, ADORA2B, ADPRH, ADRA1B, AFF2, AFG2B, AFG3L1P, AGBL4, AGFG1, AGO2, AGPAT1, AGPAT3, AGPAT5, AGTR1, AHCY, AHCYL2, AHDC1, AHR, AIFM2, AIMP2, AK4, AKAP13, AKAP8, AKIRIN2-AS1,
AKT1, ALDH5A1, ALDH7A1, ALDOC, ALG9, ALKAL1, ALKBH5, ALKBH7, ALOX12, ALOXE3, ALX1, AMER2, AMIGO1, AMOT, ANAPC11, ANAPC15, ANKEF1, ANKLE1, ANKRA2, ANKRD13A, ANKRD18A, ANKRD20A5P, ANKRD27, ANKRD36BP2, ANKRD42,
ANKRD45, ANKRD53, ANKS1A, ANKS1B, ANO5, ANOS1, ANTKMT, ANXA4, AOX1, AP1S2, AP1S3, AP5B1, AP5S1, APBB1, APBB3, APEH, APIP, APLN, APOBEC3D, APOBEC3F, APOLD1, APOM, APP, AQP5, AR,
ARF1, ARFGEF1, ARHGAP11A, ARHGAP11B, ARHGAP20, ARHGAP31, ARHGAP45, ARHGAP6, ARHGEF11, ARHGEF17, ARHGEF26-AS1, ARID1A, ARID2, ARID5B, ARIH2OS, ARK2N, ARL6, ARL6IP4, ARMC5, ARMC7, ARNT2, ARPC4-TTLL3, ARPP19, ARSD, ARSG,
ART5, AS3MT, ASAH2B, ASTN2, ASXL1, ASXL3, ATAD3A, ATAD3B, ATF7IP, ATG4D, ATOSA, ATP10D, ATP23, ATP2C1, ATP5ME, ATP6AP2, ATP6V1B2, ATP8B3, ATP9A, ATXN7, AUTS2, AVEN, B3GNT4, B3GNT7, B3GNT9,
B4GALNT3, B4GALNT4, BAALC-AS2, BACE1, BACE2, BACH2, BAG2, BAHD1, BAIAP2, BANK1, BAZ1A, BAZ1B, BCAP29, BCL10, BCL2L1, BCL2L12, BCO1, BCO2, BCR, BEAN1, BEND5, BICD1, BID, BIRC3, BLOC1S6,
BMAL1, BMI1, BMP1, BMP2, BMP6, BMP8A, BMP8B, BMPER, BMPR2, BMS1, BNC2, BOC, BOD1L1, BOK, BPNT2, BPTF, BRD3, BRME1, BRPF3, BRWD1, BRWD3, BSG, BST1, BTAF1, BTBD2,
BTBD9, BTD, BYSL, C10orf53, C11orf91, C12orf42, C12orf56, C14orf39, C16orf86, C17orf107, C18orf32, C19orf33, C1orf122, C1orf216, C1orf220, C1orf53, C1orf74, C1QBP, C1RL-AS1, C3orf38, C3orf80, C5orf24, C5orf63, C6orf147, C8orf48,
CA11, CA12, CA13, CA2, CA5B, CA8, CABCOCO1, CACNA1A, CACNA1G, CACNA2D1, CACNB4, CACNG4, CACYBP, CADPS2, CAMK1, CAMK1D, CAMK2D, CAMKV, CAMSAP1, CAPN1, CAPN15, CARD10, CASD1, CASK, CASKIN1,
CASP10, CASP6, CASP9, CASZ1, CATSPER2P1, CBLL1, CBLN3, CBR3, CBS, CBX6, CBX7, CC2D2A, CC2D2B, CCDC102B, CCDC110, CCDC117, CCDC122, CCDC13, CCDC134, CCDC138, CCDC141, CCDC142, CCDC144BP, CCDC149, CCDC169,
CCDC169-SOHLH2, CCDC178, CCDC180, CCDC181, CCDC184, CCDC22, CCDC28A, CCDC50, CCDC61, CCDC71, CCDC74A, CCDC74B, CCDC77, CCDC81, CCDC85A, CCDC97, CCN2, CCN3, CCNI2, CCNT1, CCSAP, CCZ1B, CD24, CD2AP, CD55,
CDC123, CDC14B, CDC25A, CDCA2, CDH10, CDH19, CDH2, CDIP1, CDIPT, CDK10, CDK11A, CDK11B, CDK13, CDK2AP1, CDK2AP2, CDK6, CDKL2, CDKN2B-AS1, CDNF, CDON, CDR2, CDT1, CDYL2, CECR2, CELSR3,
CENPBD1P, CENPO, CENPS, CENPS-CORT, CENPT, CEP170, CEP250, CEP41, CEP44, CEP68, CEP97, CERCAM, CERS2, CERS4, CERT1, CFAP144, CFAP161, CFAP276, CFAP300, CFAP46, CFAP65, CFAP95, CFH, CFL2, CGGBP1,
CGREF1, CH25H, CHAF1B, CHCHD10, CHCHD6, CHD3, CHD9, CHDH, CHEK2, CHERP, CHLSN, CHMP4C, CHMP6, CHN2, CHORDC1, CHP2, CHPF, CHPT1, CHRNA5, CHST11, CHST3, CHST6, CHST7, CHST8, CHSY1,
CHSY3, CIART, CIBAR1-DT, CIDEA, CIDECP1, CIMAP3, CIMIP2C, CIMIP6, CIRBP, CITED1, CITED4, CKAP5, CKMT2, CLCF1, CLCN4, CLDN23, CLEC14A, CLEC2B, CLHC1, CLMP, CLN3, CLN5, CLPB, CLPSL2, CLPX,
CLSPN, CLTC, CLTCL1, CLUHP3, CLVS2, CMPK2, CMTM6, CMTM7, CMTM8, CMYA5, CNIH3, CNIH4, CNN2, CNNM2, CNOT9, CNPY2, CNPY3, CNTFR, CNTN5, COA8, COL11A1, COL18A1, COL1A2, COL25A1, COL2A1,
COL4A3, COL4A4, COL5A3, COL6A4P1, COL7A1, COL8A1, COLCA1, COLGALT2, COMMD10, COMTD1, COPA, COPG2, COPS8, COQ6, COQ8B, CORO1A, CORO1B, CORO2B, CORO7, CORO7-PAM16, COX10, COX15, COXFA4L2, COXFA4L3, CPE,
CPEB1, CPEB2, CPNE4, CPNE5, CPOX, CPS1, CPSF3, CR1L, CRABP2, CRAMP1, CRELD1, CRIP3, CRLS1, CROCC, CRY1, CRYBB2P1, CRYGN, CRYZ, CSAD, CSF1, CSRP1, CSRP2, CSTB, CT62, CTBP1-DT,
CTBP2, CTC1, CTDNEP1, CTDSP1, CTDSP2, CTDSPL2, CTHRC1, CTNNA1, CTNNAL1, CTNND2, CTPS1, CTSA, CTSF, CTSK, CUL3, CUL5, CXCL1, CXCL2, CXCL3, CXCR4, CXXC1, CXXC4, CYB561, CYB5D1, CYB5D2,
CYB5R2, CYFIP1, CYFIP2, CYGB, CYLD, CYP2S1, CYP39A1, CYP46A1, CYP7B1, CYRIB, DACH1, DAGLA, DALRD3, DANCR, DAPK1, DBF4, DBIL5P, DBP, DCAF1, DCAF13, DCC, DCLK2, DCLRE1A, DCPS, DDX1,
DDX39A, DDX39B, DDX5, DECR1, DEDD2, DENND10, DENND10P1, DENND1B, DENND2B, DEPDC7, DGAT2, DGCR8, DGKD, DGKG, DHDH, DHFR2, DHRS4L1, DIAPH2, DICER1, DIP2C, DIPK1A, DIPK2A, DIRAS2, DIS3L, DIS3L2,
DISC1, DISP3, DIXDC1, DKFZP434A062, DKK1, DKK2, DLG1, DLG3, DLG4, DLGAP1, DLGAP1-AS1, DLX2, DLX6, DNAAF19, DNAH10, DNAH11, DNAH14, DNAH8, DNAI1, DNAJB12, DNAJC12, DNAJC28, DNAJC4, DNAJC5, DNAJC7,
DNAJC9, DNPH1, DOCK1, DOCK10, DOCK2, DOCK8, DOK7, DONSON, DORIP1, DPH6, DPP9, DPY19L1, DPY19L2P2, DPY19L2P4, DPYS, DPYSL2, DR1, DRAM1, DRC1, DRC11, DRC4, DRC8, DSC3, DSCC1, DSG2,
DSP, DSTN, DTNA, DTWD2, DTX3, DUSP19, DUSP28, DUT, DYDC1, DYDC2, DYNC1I1, DYNC2I2, DYNLRB1, DYRK1A, DYRK2, DZIP1L, E2F2, E2F8, EBF2, EBF3, EBLN3P, ECI1, ECT2L, EDC4, EDF1,
EDIL3, EDN1, EEPD1, EFCAB10, EFCAB7, EFEMP1, EFHD1, EFNB2, EFNB3, EFS, EGLN2, EGLN3, EGR4, EID2B, EIF1AX, EIF2B5, EIF2S2, EIF3F, EIF3L, EIF4E1B, EIF4G3, EIF5A, ELAPOR1, ELAVL2, ELF4,
ELFN2, ELL3, ELMOD1, ELMOD2, ELOVL3, ELOVL5, ELOVL6, ELP1, ELP6, EML1, EML5, EML6, EMP3, ENDOG, ENKD1, ENKUR, ENO1-AS1, ENO4, ENOX1, ENPEP, EOGT, EPB41L3, EPB41L4A-AS1, EPB41L5, EPC2,
EPHA2, EPHA4, EPHA5, EPHB2, EPHX2, EPM2A, EPN1, ERAP1, ERC2, ERCC1, ERCC6L2-AS1, EREG, ERICH3, ERLEC1, ERMP1, ERVK13-1, ESPL1, ESRRA, ETNPPL, ETS1, ETS2, EVC, EWSR1, EXD1, EXOSC8,
F10, F11R, FAAH, FABP5, FABP5P3, FAHD2A, FAHD2B, FAIM, FAM111B, FAM117A, FAM117B, FAM120A2P, FAM151B, FAM161B, FAM162B, FAM163A, FAM168B, FAM171A1, FAM174A, FAM184B, FAM185A, FAM20A, FAM20C, FAM218A, FAM219A,
FAM219B, FAM221A, FAM222A, FAM241B, FAM43B, FAM47E-STBD1, FAM76B, FAM89B, FAM90A1, FAM91A1, FAN1, FANCE, FANCG, FANK1, FARP1, FAS, FAS-AS1, FASTKD2, FAT4, FAXC, FBN2, FBRSL1, FBXL13, FBXL15, FBXL16,
FBXL19, FBXL7, FBXO11, FBXO25, FBXO30, FBXO34, FBXO39, FBXO43, FBXO45, FBXW11, FBXW7, FBXW8, FDX1, FDXACB1, FEM1B, FER1L5, FGF2, FGF22, FGF9, FGFR1, FGFR4, FGFRL1, FHAD1, FHIP1A, FHIP2B,
FHL3, FIBCD1, FILIP1, FIS1, FJX1, FKBP14, FLII, FLJ35024, FLJ35946, FLJ44511, FLRT2, FLT1, FMC1, FMNL1, FMNL2, FMO4, FOCAD, FOXA1, FOXL2NB, FOXN2, FOXP1, FRAS1, FRMD3, FRMD5, FRMPD1,
FRMPD4, FRY, FST, FSTL1, FTSJ3, FUNDC2, FUT2BP, FXR1, FYTTD1, FZD2, FZD5, FZD6, G6PD, GAB3, GABPB2, GABRA2, GADD45G, GADL1, GALNT15, GALNT3, GALNT5, GALNT6, GANC, GARIN5A, GARS1,
GAS2, GASK1B, GATA3, GATAD2A, GATM, GBE1, GCH1, GCHFR, GCLM, GCSH, GDF7, GDNF, GDPD5, GEMIN2, GEMIN8P4, GEN1, GFRA2, GGA1, GGT5, GGTA1P, GID8, GJA3, GLDC, GLI1, GLIDR,
GLIPR1L1, GLT8D1, GLUD2, GLUL, GLYCTK, GMPR, GNA11, GNG5, GNG8, GNL3, GNMT, GOLGA8B, GOLM2, GORASP1, GPAT3, GPAT4, GPATCH1, GPHRB, GPN1, GPR107, GPR135, GPR137, GPR150, GPR158, GPR160,
GPR161, GPR173, GPR19, GPR37, GPR68, GPR83, GPRASP1, GPRASP3, GPS1, GPT2, GRB14, GRID1, GRSF1, GSC, GSDMD, GSTM4, GSTO2, GSTP1, GTF2A1, GTF2H1, GTF2H2C, GTF2H2C_2, GTF3C2, GTF3C6, GTPBP3,
GUCY1A1, GUCY1A2, GUF1, GUSBP5, GYG1, GYPC, H1-10, H1-10-AS1, H2AC11, H2AC13, H2AC14, H2AC16, H2AC20, H2AC4, H2BC12, H2BC14, H2BC15, H2BC18, H2BC26, H2BC7, H2BP1, H3C11, H3C13, H3C2, H3C3,
H3C6, H3C7, H4C1, H4C2, H4C3, H4C9, HAAO, HAND2-AS1, HAPSTR1, HAR1B, HAS2, HCG11, HCN1, HCN3, HDAC4, HDGFL2, HDIP1, HECTD1, HECTD3, HECTD4, HECW2, HEMK1, HERC1, HERC3, HERC5,
HERC6, HERPUD2, HES7, HEXA, HEXA-AS1, HEXB, HEXD, HEXIM1, HEXIM2, HFM1, HHIPL1, HIF3A, HIGD2A, HIP1R, HIPK1, HIPK3, HIVEP1, HLA-H, HMBS, HMGA2, HMGCLL1, HMGN1, HMGN4, HMSD, HNRNPAB,
HNRNPDL, HNRNPUL2, HNRNPUL2-BSCL2, HOMER1, HOTTIP, HOXA13, HPS5, HPS6, HRH1, HRH3, HS3ST1, HS3ST3B1, HS6ST3, HSD17B7, HSD17B7P2, HSD52, HSF4, HSPA1L, HSPA7, HSPB2, HSPB2-C11orf52, HTATSF1, HTR1B, HTR2A, HTR7,
HTRA1, HTRA2, HTT-AS, HYI, ICA1, ICA1L, ICAM1, ICE1, ICOSLG, ID3, IDE, IDH3A, IDI1, IFI44L, IFIH1, IFIT2, IFIT5, IFT172, IFT25, IFT70A, IFT70B, IFT74, IFT80, IGF1R, IGF2R,
IGFBP1, IGFBP3, IGFBPL1, IGSF3, IGSF9, IKBIP, IKZF2, IL11RA, IL12A, IL12RB1, IL17D, IL1RAPL1, IL4R, IL6R, ILDR2, IMMT, ING1, ING5, INGX, INKA2, INO80D, INPP1, INPP5A, INPP5E, INPP5J,
INPPL1, INSYN2B, IRAK3, IRF6, IRS1, IRS2, IRX2-DT, IRX3, IRX5, ISL1, ISL2, IST1, ISY1, ISY1-RAB43, ITGA1, ITGA10, ITGA3, ITGAV, ITGB5, ITPA, ITPKC, ITPR2, IVD, JADE1, JADE2,
JAK2, JARID2, JAZF1-AS1, JDP2, JHY, JMY, JOSD1, JPH1, JPH2, JRK, JTB, KAT2B, KAT6A, KAT6B, KAZN, KBTBD11, KBTBD3, KCMF1, KCNAB2, KCND1, KCND2, KCNH4, KCNJ12, KCNJ6, KCNK6,
KCNMB2, KCNMB4, KCNS2, KCNT2, KCTD11, KCTD12, KCTD14, KCTD16, KCTD20, KCTD8, KDM4A, KDM5A, KDM5B, KDM5D, KDR, KHDC1, KHDRBS1, KHDRBS3, KHNYN, KIAA0513, KIAA0586, KIAA1549, KIAA1586, KIAA1614, KIAA1958,
KIF13B, KIF18B, KIF1B, KIF20A, KIF6, KIF9-AS1, KIRREL1, KIRREL2, KIT, KLC2, KLC4, KLF13, KLF9, KLHDC4, KLHL17, KLHL18, KLHL25, KLHL32, KLHL34, KLHL42, KLRG2, KNL1, KPNA3, KPTN, KRABD1,
KRABD3, KRCC1, KRIT1, KRT18, L2HGDH, LACC1, LACTB, LAGE3, LAMA5, LAMB1, LAMC1, LAMC2, LAMTOR5, LANCL2, LAP3, LAPTM4A, LAPTM4B, LARP1B, LATS1, LAYN, LCORL, LDB1, LDHA, LDHC, LDHD,
LEMD2, LENG1, LENG8, LENG9, LEPROTL1, LGALSL, LGR4, LHFPL3, LHX4, LHX6, LIG3, LIN7A, LIN9, LINC-PINT, LINC00028, LINC00115, LINC00235, LINC00240, LINC00265, LINC00466, LINC00472, LINC00526, LINC00574, LINC00954, LINC01138,
LINC01465, LINC02716, LINC02872, LIPH, LIX1L, LLGL1, LMAN2, LMNB1, LMNTD1, LMNTD2, LNX2, LOC100128252, LOC100128338, LOC100128788, LOC100128822, LOC100129387, LOC100129845, LOC100130275, LOC100130451, LOC100130557, LOC100130950, LOC100131176, LOC100131193, LOC100131208, LOC100131366,
LOC100131434, LOC100132352, LOC100132774, LOC100133091, LOC100133315, LOC100133612, LOC100134259, LOC100134368, LOC100134713, LOC100286793, LOC100287036, LOC100287177, LOC100287482, LOC100287616, LOC100287944, LOC100288069, LOC100288198, LOC100288432, LOC100288974, LOC100289509, LOC100289561, LOC100292680, LOC100302401, LOC100499177, LOC100499484,
LOC100505678, LOC100505687, LOC100505854, LOC100505933, LOC100506012, LOC100506033, LOC100506368, LOC100506394, LOC100506409, LOC100506686, LOC100506757, LOC100506783, LOC100506874, LOC100506930, LOC100507032, LOC100507055, LOC100507217, LOC100507240, LOC100507401, LOC100507421, LOC100507462, LOC100507466, LOC100507557, LOC100507588, LOC100507589,
LOC100630918, LOC100630923, LOC100652791, LOC100652846, LOC143666, LOC145663, LOC151174, LOC152225, LOC153684, LOC154761, LOC158376, LOC158572, LOC201651, LOC220729, LOC220906, LOC255130, LOC283050, LOC283143, LOC283194, LOC283392, LOC284385, LOC284408, LOC284798, LOC285074, LOC286059,
LOC338799, LOC339874, LOC340544, LOC344967, LOC387647, LOC388906, LOC389765, LOC400027, LOC400456, LOC400752, LOC400891, LOC401074, LOC402160, LOC439949, LOC439994, LOC440434, LOC440600, LOC440700, LOC494558, LOC595101, LOC641298, LOC641467, LOC641518, LOC642846, LOC643037,
LOC643201, LOC643387, LOC643650, LOC643733, LOC643770, LOC645513, LOC646762, LOC647323, LOC654433, LOC728084, LOC728392, LOC728554, LOC728613, LOC728819, LOC729234, LOC729678, LOC729970, LOC730101, LOC730227, LOC84989, LOC92249, LOC93622, LOXL3, LPIN2, LPIN3,
LRAT, LRBA, LRCH3, LRFN2, LRFN4, LRFN5, LRIG1, LRIG3, LRP2, LRP3, LRRC34, LRRC36, LRRC37A3, LRRC42, LRRC45, LRRC61, LRRCC1, LRRFIP2, LRRTM1, LRTOMT, LTBP2, LTBP3, LTK, LY6E-DT, LY6K,
LY6S-AS1, LYN, LYPD5, LYRM4, LYSMD2, M6PR, MACF1, MACROD1, MACROD2, MADD, MAEA, MAFB, MAGEL2, MAGI2-AS3, MAIP1, MALT1, MAML1, MANSC1, MAP1B, MAP1S, MAP2K2, MAP3K1, MAP3K20, MAP3K3, MAP3K5,
MAP3K6, MAP3K9, MAP4, MAP7, MAP7D2, MAPK1, MAPK6, MAPK7, MAPK9, MAPKAPK5, MAPKAPK5-AS1, MARCHF4, MARCHF6, MARCHF8, MARCHF9, MARK2, MARK2P9, MARVELD1, MARVELD2, MAST2, MASTL, MAT2A, MATCAP2, MATN2, MATR3,
MB21D2, MBD3, MBD6, MBNL3, MC1R, MCC, MCM3AP-AS1, MCMBP, MDFI, MDGA1, MDH1B, MDK, ME1, MECOM, MED13, MED14, MED16, MED22, MED24, MEDAG, MEF2B, MEGF9, MEIG1, MEIOC, MEIS1,
MESP1, MESP2, MESTIT1, METTL18, METTL24, METTL2A, METTL5, METTL8, MEX3A, MFHAS1, MFSD1, MFSD2B, MIB1, MICAL1, MICAL2, MICOS13, MIDEAS, MIIP, MINAR1, MIOS, MIR1204, MIR1245B, MIR1248, MIR125B1, MIR1260B,
MIR1292, MIR1469, MIR146B, MIR1470, MIR155, MIR17, MIR17HG, MIR18A, MIR191, MIR193A, MIR199A1, MIR199B, MIR21, MIR212, MIR24-2, MIR2682, MIR27A, MIR30A, MIR3165, MIR3190, MIR330, MIR34B, MIR3613, MIR3651, MIR3655,
MIR3656, MIR3661, MIR3678, MIR3928, MIR3936HG, MIR423, MIR424, MIR4322, MIR4434, MIR4449, MIR4492, MIR4505, MIR4638, MIR4645, MIR4683, MIR4687, MIR4707, MIR4740, MIR4754, MIR4783, MIR4787, MIR484, MIR503HG, MIR564, MIR574,
MIR638, MIR675, MIR760, MIR9-2, MIR92B, MIR935, MIR99B, MIRLET7E, MIRLET7I, MIS12, MIS18BP1, MIXL1, MKI67, MKS1, MLEC, MLF2, MLLT1, MLLT6, MLST8, MME, MMGT1, MMS19, MN1, MND1, MNT,
MNX1, MOB2, MOCS2, MOGAT1, MOGS, MOV10, MPC2, MPDU1, MPHOSPH10, MPZL3, MRC2, MREG, MRGPRF, MROH8, MRPL11, MRPL13, MRPL20, MRPL27, MRPL28, MRPL38, MRPL4, MRPL45, MRPL48, MRPL53, MRPS12,
MRRF, MRTFA, MRTO4, MSANTD2, MSL1, MSX2, MT1F, MT3, MTA3, MTAP, MTARC1, MTARC2, MTBP, MTHFD2L, MTHFS, MTMR2, MTMR4, MTMR7, MTMR9, MTUS1, MVB12B, MVD, MXI1, MYB, MYBL1,
MYC, MYCBP2, MYCL, MYLK-AS1, MYNN, MYO18A, MYO1D, MYO5A, MYOF, MYORG, MYRIP, MZT2B, N4BP2L1, NAA25, NAA38, NAALAD2, NACA, NADK2, NAGK, NAGLU, NAP1L1, NAP1L4, NAV1, NBPF1, NCAM1,
NCAPD2, NCKAP5, NCR3LG1, NCS1, NDFIP2, NDP, NDUFA11, NDUFAF3, NEBL, NECAB1, NECTIN1, NECTIN3, NEK8, NELFA, NEMP2, NEURL3, NFATC2, NFE2L2, NFE2L3, NFIA, NFKB1, NHLRC1, NHLRC2, NIBAN2, NICOL1,
NIPA1, NIPAL2, NIPAL4, NIPSNAP1, NIPSNAP3A, NKAPL, NKX6-1, NMB, NME3, NMRAL2P, NNMT, NOCT, NOG, NOL4L, NOL9, NONO, NOPCHAP1, NOS1AP, NOTCH2NLA, NOVA1, NPAS3, NPB, NPC1, NPDC1, NPEPPS,
NPHP3-AS1, NPL, NPM2, NPR1, NPRL2, NPY1R, NPY2R, NR2C2, NR2F6, NR3C1, NR6A1, NRARP, NRIP1, NRM, NRP2, NRROS, NSUN7, NT5E, NTF3, NTN3, NTN4, NTRK2, NUAK1, NUBP1, NUCB2,
NUDCD3, NUDT15, NUDT19, NUDT4, NUDT4B, NUMB, NUP153, NUP160, NUP42, NUP62, NUP62CL, NUPR1, NUS1, NXPH2, OAS3, OASL, OBSL1, OCEL1, ODAD2, OGDHL, OGFR, OIP5-AS1, OLFM1, ORAI1, ORC4,
OSBPL8, OTUB2, OTUD1, OTUD3, OXSR1, P2RX4, P2RX5, P2RX5-TAX1BP3, P2RX6, P2RY1, P2RY2, P2RY6, P3H3, PABPC3, PABPC4L, PACS2, PACSIN1, PADI2, PAG1, PAGR1, PAIP1, PALS2, PAM, PAN3, PAN3-AS1,
PANK4, PANX1, PAPOLB, PAQR5, PARD3B, PARP16, PARP9, PARVA, PATJ, PATZ1, PAXIP1, PBRM1, PBX4, PBXIP1, PCBD1, PCDH17, PCDH7, PCDHA10, PCDHA6, PCDHA7, PCDHB14, PCDHB15, PCDHB18P, PCDHGA1, PCDHGA10,
PCDHGA3, PCDHGA4, PCDHGA5, PCDHGA6, PCDHGA7, PCDHGA9, PCDHGB1, PCDHGB2, PCDHGB3, PCDHGB4, PCDHGB5, PCDHGB7, PCDHGC5, PCGF1, PCNT, PCNX2, PCNX3, PCOLCE2, PCP4L1, PCYOX1, PDAP1, PDCD7, PDE1B, PDE3A, PDE7A,
PDGFA, PDGFB, PDGFC, PDIA3, PDK2, PDK4, PDXDC1, PDZD4, PEAK1, PEF1, PELP1, PER3, PES1, PEX11B, PEX14, PEX6, PF4, PFDN4, PFKFB2, PFKFB4, PFKM, PFN4, PGAM1, PGAP3, PGGHG,
PGM5, PGM5P2, PHF14, PHF21A, PHIP, PHKA1, PHKB, PHLDA3, PHPT1, PHTF1, PI4K2A, PIAS4, PICK1, PIEZO1, PIGB, PIGS, PIGU, PIGV, PIGX, PIK3CD, PILRB, PIM3, PIP4K2B, PIP4P1, PIP5K1B,
PIR, PITPNC1, PJVK, PKD1, PKHD1L1, PKIA, PKN3, PKP1, PLA2R1, PLAA, PLAAT4, PLAAT5, PLAC9, PLAU, PLBD1, PLCB4, PLEKHA2, PLEKHA3, PLEKHB2, PLEKHG2, PLEKHM1P1, PLEKHO1, PLLP, PLOD2, PLOD3,
PLPP3, PLPP6, PLPPR5, PLXNA4, PLXNC1, PMS1, PMS2P5, PNMA8A, PNPLA7, POC1A, POC1B, POC1B-GALNT4, PODN, POGK, POLA1, POLA2, POLE, POLG, POLR1G, POLR2G, POLR2J, POLR2J3, POLR2M, POM121, POU3F2,
POU4F1, PPARGC1A, PPDPF, PPFIA3, PPFIBP2, PPIA, PPIL6, PPP1R12A, PPP1R14A, PPP1R1B, PPP1R35, PPP1R36, PPP1R3G, PPP1R42, PPP1R9A, PPP1R9B, PPP2CB, PPP2R5A, PPP3CC, PPP4C, PPP6R3, PPT1, PRDM1, PRDM10-DT, PRDM16,
PRECSIT, PRICKLE4, PRKACA, PRKAR1B, PRKCA, PRKCE, PRKCG, PRKD1, PRKG1, PRMT2IP, PRMT6, PRNP, PROS1, PROSER2, PRPF3, PRPF40B, PRR15, PRR5-ARHGAP8, PRRG4, PRRT1, PRRT2, PRSS12, PRSS23, PRTFDC1, PRXL2B,
PSCA, PSD2, PSEN2, PSIP1, PSMA1, PSMA4, PSMB2, PSMB5, PSMD13, PSMD14, PSME4, PSTPIP2, PTBP1, PTBP2, PTCH1, PTCH2, PTER, PTGER1, PTGER3, PTGFRN, PTGR3, PTMA, PTOV1, PTP4A1, PTPMT1,
PTPN11, PTPN21, PTPN3, PTPRD, PTPRG, PTPRJ, PTS, PTTG1, PUF60, PXK, PYGO1, PYGO2, QDPR, QKI, QRFPR, QSOX2, QTMAN, RAB11B, RAB12, RAB13, RAB18, RAB19, RAB21, RAB27B, RAB2B,
RAB33B, RAB40C, RAB42, RAB43, RAB7A, RAB9A, RAB9B, RABEP1, RABEP2, RABL2A, RABL2B, RAC1, RAD17, RAD51AP2, RAET1G, RAET1K, RAI1, RALB, RALGAPA1, RALGAPB, RALY, RALYL, RANBP1, RANBP2, RANBP9,
RAP2B, RAPGEF3, RAPGEF5, RARRES1, RASA1, RASA2, RASGRF2, RASL10B, RASSF2, RASSF5, RASSF8, RAVER2, RB1, RBKS, RBM12B, RBM20, RBM26, RBM4B, RBMS1, RBP7, RC3H2, RCAN1, RCOR2, RDH10, RDH13,
RDH14, REL-DT, RELN, REM1, REV1, REV3L, REXO4, RFC4, RFC5, RFNG, RFTN2, RFX8, RGMB, RGS11, RGS17, RGS22, RHBDL2, RHBG, RHEB, RHOB, RHOC, RIBC1, RIMS1, RIMS2, RIMS3,
RIN3, RIPK4, RIPOR2, RIPPLY2, RIPPLY3, RMND5A, RND2, RNF103-CHMP3, RNF138, RNF138P1, RNF146, RNF175, RNF180, RNF185, RNF19B, RNF207, RNF215, RNF217-AS1, RNF220, RNF31, RNF38, RNF40, RNF5P1, RNPEPL1, RNU6ATAC,
RO60, ROGDI, ROR2, RORB, RPAP2, RPL14, RPL15, RPL23AP53, RPL23AP7, RPL23AP82, RPL27A, RPP25, RPP38, RPP38-DT, RPRD1A, RPRD1B, RPRM, RPS10, RPS10-NUDT3, RPS19, RPS27L, RPS6KA6, RPSAP52, RRAD, RRAGD,
RREB1, RRP7A, RSAD2, RSPH14, RSPO3, RTN1, RTN4IP1, RTN4RL2, RUNDC1, RUNDC3B, RUNX1T1, RUSC1-AS1, RXFP3, RXYLT1, RYBP, S100A10, S1PR3, SACS, SAMD14, SARM1, SCAMP2, SCAMP4, SCAND3, SCCPDH, SCGN,
SCN1B, SCNN1G, SCRIB, SCUBE3, SCYL2, SCYL3, SDC1, SDHA, SDHAF1, SDHAP1, SDHAP3, SDK1, SDR42E1, SEC11A, SEC16A, SEC22C, SEC23A, SEC23B, SEC24B, SELENBP1, SELENOH, SELENOO, SEMA3A, SEMA3C, SEMA4B,
SEMA5B, SEMA6A, SENP1, SENP6, SEPTIN7P9, SERF2-C15ORF63, SERTAD4, SESN3, SESTD1, SETD2, SETD4, SETD7, SETD9, SETMAR, SEZ6L2, SFI1, SFRP4, SFSWAP, SFT2D1, SFXN4, SGK3, SGMS2, SGSM3, SH2B1, SH3BGRL,
SH3GL2, SH3GL3, SH3RF3, SHC3, SHFL, SHISA4, SHISAL2A, SHOX2, SHPRH, SHROOM2, SIAH1, SIAH2, SIK3, SIM2, SIMC1, SIRPA, SIRT1, SIX1, SIX2, SIX4, SKOR1, SLC12A2, SLC16A10, SLC16A13, SLC16A9,
SLC18B1, SLC19A3, SLC24A3, SLC25A10, SLC25A14, SLC25A33, SLC25A38, SLC25A48, SLC25A51, SLC29A1, SLC29A2, SLC2A1, SLC2A13, SLC2A4, SLC2A8, SLC30A3, SLC33A2, SLC35D3, SLC35E2B, SLC35G2, SLC36A1, SLC37A2, SLC38A4, SLC39A8, SLC41A1,
SLC43A1, SLC4A1AP, SLC52A1, SLC66A1LP, SLC68A1, SLC6A4, SLC6A6, SLC71A2, SLC71A3P, SLC7A7, SLC7A8, SLC8A1, SLC8A3, SLC9A2, SLC9A8, SLCO2A1, SLCO3A1, SLCO4C1, SLF2, SLFN12L, SLIRP-OT1, SLIT2, SLITRK3, SLK, SLX4IP,
SMAD3, SMAD4, SMAD5, SMC3, SMC4, SMCHD1, SMG6, SMG7-AS1, SMIM13, SMIM19, SMIM43, SMIM5, SMO, SMURF2, SMYD3, SNAPC2, SNCB, SNHG4, SNORA13, SNORA14B, SNORA16A, SNORA17A, SNORA17B, SNORA37, SNORA48,
SNORA50C, SNORA52, SNORA63, SNORA64, SNORA65, SNORA78, SNORA7A, SNORA81, SNORA84, SNORA9, SNORD104, SNORD12, SNORD12C, SNORD16, SNORD18A, SNORD2, SNORD25, SNORD32A, SNORD43, SNORD44, SNORD45C, SNORD48, SNORD49B, SNORD4A, SNORD50A,
SNORD54, SNORD55, SNORD60, SNORD61, SNORD65, SNORD68, SNORD74, SNORD75, SNORD76, SNORD80, SNORD95, SNPH, SNRK, SNRPC, SNRPD2, SNRPD3, SNTB1, SNTB2, SNX11, SNX24, SNX25, SNX27, SOWAHD, SOX12, SOX17,
SOX18, SOX2, SOX5, SP1, SP110, SP3, SP5, SPACA5, SPATA2, SPATA32, SPATA33, SPATA6L, SPCS1, SPEN-AS1, SPIN4, SPINK2, SPINT2, SPMIP4, SPRED1, SPTAN1, SPTSSA, SPTSSB, SRCIN1, SRD5A3, SRGAP3,
SRP54, SRP9, SRSF8, SRXN1, SS18, SS18L1, SSH2, SSR4, SSTR2, ST13, ST20-AS1, ST6GAL1, ST6GAL2, ST6GALNAC2, ST7, ST7-AS1, STAC, STAG3L4, STAMBPL1, STARD13, STARD4, STARD8, STC2, STIP1, STK11IP,
STK25, STK32B, STK35, STKLD1, STMND1, STON1, STON1-GTF2A1L, STOX2, STT3B, STUB1, STX10, STX1B, STX3, STX8, STXBP5, SUMO2, SUPT16H, SUPT3H, SUPT6H, SUPT7L, SUSD5, SUZ12P1, SVEP1, SVIL, SWAP70,
SYCP2L, SYDE1, SYDE2, SYN1, SYNE2, SYNGR1, SYNGR4, SYNM, SYPL1, SYPL2, SYT14, SYT7, SYT9, TAC1, TACR1, TAF15, TAF3, TAF4, TAF6, TAF9, TAFAZZIN, TANGO6, TAOK1, TARBP1, TBC1D1,
TBC1D14, TBC1D4, TBC1D9B, TBCK, TBL1XR1, TBX2, TBXA2R, TCEA1, TCEAL1, TCF24, TCF25, TCF7, TCHP, TCP11L1, TDRP, TEAD4, TEFM, TEKT4P2, TEN1, TEN1-CDK3, TENT4A, TENT5B, TEP1, TERF1, TESMIN,
TFAP2C, TFAP2E, TFPT, TGFB3, TGFBI, TGFBR1, TGIF1, TGIF2-RAB5IF, TGOLN2, THAP12, THAP4, THAP7-AS1, THAP8, THBD, THEM4, THNSL2, THOC3, THSD7A, TIAM1, TIGD1, TIGD3, TIGD6, TIGD7, TIMM13, TIMM17B,
TIMM22, TIMM8A, TIMM9, TIRAP, TLCD3A, TLCD4-RWDD3, TLCD5, TLE1, TLE2, TLE6, TLK2, TLL1, TLR1, TLR3, TM2D1, TM2D3, TM9SF2, TMCC3, TMEFF1, TMEFF2, TMEM100, TMEM108, TMEM123, TMEM131, TMEM132E-DT,
TMEM138, TMEM150C, TMEM158, TMEM167B, TMEM17, TMEM181, TMEM185B, TMEM186, TMEM192, TMEM201, TMEM205, TMEM221, TMEM229A, TMEM232, TMEM240, TMEM25, TMEM253, TMEM266, TMEM35B, TMEM42, TMEM53, TMEM62, TMEM63A, TMEM63C, TMEM74,
TMEM86A, TMEM8B, TMEM91, TMEM98, TMPRSS12, TMSB15B, TMT1A, TMT1B, TMTC2, TMTC4, TMX4, TNFAIP3, TNFRSF10B, TNFRSF14, TNFRSF19, TNFSF13, TNIK, TNK2, TNRC18, TNRC6A, TNRC6B, TOB2P1, TOMM6, TONSL, TOP1,
TOR1AIP1, TOR4A, TP53, TP53BP1, TP53INP1, TPD52, TPI1P2, TPRA1, TRAF3IP2-AS1, TRAF5, TRANK1, TRAPPC2B, TRAPPC4, TRIM14, TRIM2, TRIM28, TRIM47, TRIM58, TRIM62, TRMT2B, TRMU, TRPC1, TRPC3, TSC22D3, TSGA10,
TSHZ2, TSLIG2, TSNAXIP1, TSPYL3, TTBK2, TTC21A, TTC23L, TTC31, TTC32, TTC9, TTLL11, TTLL3, TUBA4B, TUBB4B, TUBB6, TUBGCP2, TUFT1, TUSC3, TVP23B, TWIST1, TXLNA, TXLNB, TXNDC12, TYW1, TYW1B,
UACA, UAP1L1, UBAC2, UBE2B, UBE2E2, UBE2H, UBE2Q2, UBE2S, UBE2V2, UBE3C, UBLCP1, UBN1, UBN2, UBQLN1, UBR3, UBR5, UBTF, UBXN2A, UBXN2B, UCP2, UGCG, UGT8, UHRF2, ULK1, UNC45A,
UNC80, UNK, UPF2, UPP1, URB1, USP10, USP34, USP53, USP7, UTP18, VAMP4, VASN, VAT1L, VCL, VDAC1, VGLL2, VGLL4, VIM, VMA22, VPS13B, VPS36, VPS37C, VPS4A, VPS54, VRK2,
VSNL1, VWA1, VWA8, VWCE, WAPL, WASH2P, WASHC2A, WASHC2EP, WBP1, WBP4, WDR13, WDR17, WDR26, WDR33, WDR38, WDR45, WDR48, WDR5B, WDR70, WDR76, WDR82, WDR87, WDR90, WEE1, WHAMMP3,
WIPF1, WNT4, WWC2, WWC2-AS2, WWP1, WWTR1-AS1, XAF1, XIAP, XKR5, XKR6, XKR8, XKR9, XPO6, YAP1, YBEY, YBX1, YIPF6, YJU2, YPEL1, YTHDF2, YWHAQ, ZBBX, ZBED3, ZBED4, ZBTB16,
ZBTB20, ZBTB37, ZBTB44, ZBTB6, ZBTB7A, ZC3H14, ZC3H18, ZC3H7B, ZCCHC12, ZCCHC14, ZCCHC2, ZCCHC3, ZCWPW1, ZDBF2, ZDHHC14, ZDHHC18, ZDHHC21, ZDHHC4, ZDHHC7, ZFAND1, ZFAND3, ZFAND4, ZFHX2, ZFHX3, ZFP2,
ZFP64, ZFP69, ZFPL1, ZFR, ZFX, ZFY, ZFYVE28, ZFYVE9, ZIK1, ZKSCAN7, ZMAT1, ZMYND11, ZMYND12, ZNF106, ZNF114, ZNF12, ZNF133, ZNF134, ZNF140, ZNF155, ZNF16, ZNF165, ZNF177, ZNF18, ZNF182,
ZNF2, ZNF22, ZNF239, ZNF25, ZNF252P-AS1, ZNF263, ZNF264, ZNF274, ZNF286A, ZNF286B, ZNF318, ZNF319, ZNF322, ZNF324, ZNF334, ZNF335, ZNF33A, ZNF33B, ZNF354B, ZNF354C, ZNF362, ZNF365, ZNF391, ZNF395, ZNF414,
ZNF417, ZNF419, ZNF428, ZNF440, ZNF442, ZNF446, ZNF462, ZNF467, ZNF471, ZNF503, ZNF503-AS2, ZNF507, ZNF510, ZNF518B, ZNF544, ZNF547, ZNF555, ZNF562, ZNF568, ZNF570, ZNF574, ZNF575, ZNF581, ZNF582, ZNF587,
ZNF628, ZNF629, ZNF641, ZNF644, ZNF652, ZNF658, ZNF660, ZNF688, ZNF69, ZNF697, ZNF702P, ZNF711, ZNF717, ZNF724, ZNF740, ZNF75A, ZNF75D, ZNF771, ZNF773, ZNF774, ZNF775, ZNF777, ZNF781, ZNF782, ZNF783,
ZNF784, ZNF787, ZNF792, ZNF793, ZNF805, ZNF815P, ZNF829, ZNF833P, ZNF84, ZNF853, ZNF862, ZNF879, ZNG1B, ZNHIT1, ZNRF2, ZNRF2P1, ZNRF2P2, ZSWIM4, ZSWIM6, ZSWIM7, ZSWIM8, ZXDA, ZXDB, ZYG11A, ZYX

Set: H3K4me3 cardiac fibroblast hg19
